HS+LS_90min_LPS vs ctrl_RAW264.7_macrophage (Mouse) [20222745]
Mus musculus (genes given as human orthologs), Harmonizome dataset SILAC Phosphoproteomics Signatures of Differentially Phosphorylated Proteins for Drugs

Study: PMID:20222745
Set type: drug perturbation
Association: protein-drug associations by differential phosphorylation of protein following treatment of cells with drug
Measurement: protein phosphorylation by SILAC

Increased phosphorylation (89):
AAK1, ACLY, ANAPC1, ARHGEF2, ARHGEF7, ATXN2L, BCKDK, BMP2K, C2CD5, CAD, CAMK2D, CANX, CCNE1, CCNK, CDK12, CDK13, CDK16, CDK17, CDK2, CDK4, CDK7, CHEK1, CLTA, CLTC, CSNK2B,
DOCK2, DYNC1LI1, EDC4, EEF1B2, EEF1D, EIF2B5, EIF3C, G3BP1, GIGYF2, GNL3, GSK3A, GSK3B, HCK, HNRNPC, HNRNPH2, HSP90AA1, HSP90AB1, HSPH1, IKBKE, IVNS1ABP, JUN, LARP1, LYN, MAP3K2, MAP3K20,
MAPK1, MAPK14, MAPK3, MAPK8, MELK, MYBBP1A, MYO9B, PAK4, PDXK, PIK3C3, PKN2, POLD3, PRKAA1, PRKAB1, PRKAB2, PRKAR1A, PRKCA, PRKCD, RBM39, RIPK2, RPLP1, RPLP2, RPS3, RPS6, SCAMP3,
SEC61B, SLK, SQSTM1, SRRM2, STK10, STK3, STK4, STUB1, TANK, TCP1, TLK1, UBL7, UBR4, UVRAG

Decreased phosphorylation (4):
- AP2A1 (adaptor related protein complex 2 subunit alpha 1)
- CCNC (cyclin C)
- MNAT1 (MNAT1 component of CDK activating kinase)
- WHR1 (winged helix repair factor 1)
